# negative regulation of oxidative stress-induced neuron intrinsic apoptotic signaling pathway

Organism: Mus musculus
Source: Gene Ontology annotations
Aspect: biological process
Evidence codes: IEA electronic annotation; IGI genetic interaction; IMP mutant phenotype; ISO sequence orthology

Any process that stops, prevents or reduces the frequency, rate or extent of oxidative stress-induced neuron intrinsic apoptotic signaling pathway.

Genes annotated directly (10):
- Fgf2 (fibroblast growth factor 2): involved in, ISO; IEA
- Fbxo7 (F-box protein 7): acts upstream of, ISO | involved in, ISO
- Park7 (Parkinson disease (autosomal recessive, early onset) 7): involved in, IMP PMID:24899725; IEA; ISO
- Prkn (parkin RBR E3 ubiquitin protein ligase): involved in, IMP (occurs in primary neuron (sensu Teleostei); occurs in brain) PMID:23858059; ISO; IEA
- Il10 (interleukin 10): involved in, IGI with ComplexPortal:CPX-1134 (part of negative regulation of inflammatory response) PMID:21857966
- Cpe (carboxypeptidase E): involved in, ISO
- Wnt1 (WNT family member 1): involved in, IMP (occurs in midbrain dopaminergic neuron) PMID:21752258
- Fzd1 (frizzled class receptor 1): involved in, IMP (occurs in midbrain dopaminergic neuron) PMID:21752258
- Atf4 (activating transcription factor 4): involved in, ISO; IEA
- Ctnnb1 (catenin beta 1): involved in, IMP (occurs in midbrain dopaminergic neuron) PMID:21752258

Genes annotated directly: involved in, IEA; ISO (4):
Nono, Pycr1, Pink1, Hif1a

Further genes annotated to more specific terms (1):
Akt1

Identifier: GO:1903377
Synonyms: down regulation of neuron intrinsic apoptotic signaling pathway in response to oxidative stress; down-regulation of neuron intrinsic apoptotic signaling pathway in response to oxidative stress; downregulation of neuron intrinsic apoptotic signaling pathway in response to oxidative stress; negative regulation of neuron intrinsic apoptotic signaling pathway in response to oxidative stress; negative regulation of oxidative stress-induced neuron apoptosis
Parent terms: is a negative regulation of neuron apoptotic process; is a negative regulation of oxidative stress-induced intrinsic apoptotic signaling pathway; is a regulation of oxidative stress-induced neuron intrinsic apoptotic signaling pathway
Regulates: negatively regulates neuron intrinsic apoptotic signaling pathway in response to oxidative stress
Child terms with annotated genes: negative regulation of hydrogen peroxide-induced neuron intrinsic apoptotic signaling pathway (3)
